Gene set: MP_ABNORMAL_SPERMATID_MORPHOLOGY
Species: Mus musculus
Database: MSigDB 2026.2.Mm, Mammalian Phenotype Ontology
Description: any structural anomaly of the male germ cells that without further cell division give rise to mature spermatozoa
Exact source: MP:0006380

Members (209):
Styxl1, Brme1, Henmt1, Sgpl1, Ewsr1, Adad2, Pfn3, Fshb, Lipe, Hip1, Katnb1, Baz1a, Map2, Ppp1cc, Agpat1, Lztfl1, Dcaf17, Psme4, Septin12, Fancb, Pth2, Prm2, Pfn4, Rbm5, Dmrtc2,
Actl9, Dnaaf3, Six5, Usp1, Ghr, Atf7ip2, Btbd18, Cyp19a1, H3f4, Ube2j1, Fam170a, Ccdc38, Wipf3, Spo11, Cfap58, Lhb, Cfap53, Cfap69, Agfg1, Rbp4, Cfap65, Dpy19l2, Hsd17b4, Ccdc181, Rnf216,
Ccdc146, Cfap54, Kiss1r, Actrt1, Ccer1, Dynlt2b, Hspa4, Drc1, Sec23ip, Cfap119, Cadm1, Lrrc46, Lama2, Zpbp, Agbl5, Smap2, Spag17, Brd7, Ct55, Ccdc178, Sgms1, Fsip1, Ehd1, Atm, Tsga8,
Tulp2, Rsph1, Hspbp1, Kdm4d, Rfx2, Brdt, Cetn1, Sirt1, Styx, Gtf2a1, Tmf1, Ccdc42, Acvr2a, Ehd4, Gmnc, Ccdc159, Kctd19, Prdm9, Fancm, Ranbp9, Acox1, Sbf1, Fads2, Herc2, Poc1b,
Spata46, Cul4a, Spmap2, Kcng4, Ddr2, Clip1, Bscl2, Cstf2t, Katnal1, Sox8, Cnot7, Rara, Tssk3, Fbxo24, Zmym3, Cib4, Wdr62, Spast, Psma8, Ssh2, Cntd1, Cep78, Rbmxl2, Chd5, Ddias,
Ube2b, Rimbp3, Pld6, Piwil1, Oca2, Meikin, Pafah1b1, Orai1, Hipk4, Wfdc15a, 1700052I22Rik, Map7, Drc7, Tasp1, Eif2s3y, Dlec1, Dnaja1, Lrguk, Ip6k1, Spag4, Axdnd1, Slc19a2, Creb3l4, Sgo2a, Sppl2c,
Camk4, Mcph1, Spata6, Ift56, Ythdc2, Tsks, Parp11, Mkrn2, Mycbpap, Ncoa2, Slc12a2, Kcnj6, Insl3, Cep63, Dhh, Nf1, Fshr, Npepps, Iqcn, Krt19, Terc, Hook1, Tdrd1, Spata20, Vrk1,
Spdya, Mov10l1, Sun3, Arl2bp, Tsc22d3, Tnp1, Spem2, Tbpl1, Osbp2, Kpna6, Tbc1d21, Tdrd12, Neurl1a, Arsa, Ccdc183, Prss50, Kdm3a, Golga2, Katnal2, Galnt3, Pafah1b2, Spata22, Amph, Ggnbp2, Csnk2a2,
Rsph6a, Gt(ROSA)26Sor, Mns1, Sox30, Armc3, Necab2, Nme5, Zc3hc1, Mroh2b
